Disease: congenital muscular dystrophy-dystroglycanopathy type A14
Species: Drosophila melanogaster
Database: Alliance of Genome Resources disease annotations
Description: A congenital muscular dystrophy-dystroglycanopathy type A that has material basis in homozygous or compound heterozygous mutation in in GMPPB on 3p21.31.
Identifier: DOID:0111233
Synonyms: congenital muscular dystrophy-dystroglycanopathy A14; congenital muscular dystrophy-dystroglycanopathy with brain and eye anomalies type A14; MDDGA14; muscular dystrophy-dystroglycanopathy (congenital with brain and eye anomalies), Type A, 14; Walker-Warburg syndrome or muscle-eye-brain disease, GMPPB-related
Parent terms: is a congenital muscular dystrophy-dystroglycanopathy type A
Evidence codes: IEA electronic annotation

Associated genes (1):
- Gmppb (GDP-mannose pyrophosphorylase B): implicated via orthology, IEA based on GMPPB (Hsa)
